Organism: Bos taurus
Source: Gene Ontology annotations
Aspect: molecular function
Evidence codes: IBA biological aspect of ancestor

Genes annotated directly (1):
- PSAP (prosaposin): enables, IBA

Further genes annotated to more specific terms (5):
CD1A, G3X693, CD1B5, CD1D, CD1E

GO term: lipid antigen binding
Binding to a lipid antigen.
Identifier: GO:0030882
Parent terms: is a antigen binding; is a lipid binding
Child terms with annotated genes: endogenous lipid antigen binding (5); exogenous lipid antigen binding (5)
